# PMC7444390-Supplementary Data3.xlsx-Up GO Gene-Gene Symbol

Organism: Homo sapiens
Source: Enrichr library Rummagene signatures
Set type: gene sets mined from supplementary tables of open-access papers
Resource: https://rummagene.com/

Labelled up (147):
- ABCG1 (ATP binding cassette subfamily G member 1)
- ACTC1 (actin alpha cardiac muscle 1)
- ACTG2 (actin gamma 2, smooth muscle)
- ACTN2 (actinin alpha 2)
- ADRA1D (adrenoceptor alpha 1D)
- ADRA2C (adrenoceptor alpha 2C)
- AKR1C1 (aldo-keto reductase family 1 member C1)
- AKR1C2 (aldo-keto reductase family 1 member C2)
- AKR1C3 (aldo-keto reductase family 1 member C3)
- AKR1C4 (aldo-keto reductase family 1 member C4)
- ALDH1B1 (aldehyde dehydrogenase 1 family member B1)
- AMPH (amphiphysin)
- ANXA8 (annexin A8)
- ANXA8L1 (annexin A8 like 1)
- AOC3 (amine oxidase copper containing 3)
- AOX1 (aldehyde oxidase 1)
- APCDD1 (APC down-regulated 1)
- ARID5A (AT-rich interaction domain 5A)
- ARID5B (AT-rich interaction domain 5B)
- ASB2 (ankyrin repeat and SOCS box containing 2)
- ATP1A2 (ATPase Na+/K+ transporting subunit alpha 2)
- BAG2 (BAG cochaperone 2)
- BAMBI (BMP and activin membrane bound inhibitor)
- BTG3 (BTG anti-proliferation factor 3)
- C4A (complement C4A (Chido/Rodgers blood group))
- C4B (complement C4B (Chido/Rodgers blood group))
- C4B_2 (complement component 4B (Chido/Rodgers blood group), copy 2)
- CA3 (carbonic anhydrase 3)
- CACNB2 (calcium voltage-gated channel auxiliary subunit beta 2)
- CALB2 (calbindin 2)
- CARTPT (CART prepropeptide)
- CCN5 (cellular communication network factor 5)
- CD209 (CD209 molecule)
- CD34 (CD34 molecule)
- CDC50B (cell division cycle 50 P4-ATPase accessory subunit B)
- CDH8 (cadherin 8)
- CFD (complement factor D)
- CHAC1 (ChaC glutathione specific gamma-glutamylcyclotransferase 1)
- CHRM4 (cholinergic receptor muscarinic 4)
- CLEC10A (C-type lectin domain containing 10A)
- CNN1 (calponin 1)
- CREB5 (cAMP responsive element binding protein 5)
- CYP1A1 (cytochrome P450 family 1 subfamily A member 1)
- CYP4B1 (cytochrome P450 family 4 subfamily B member 1)
- CYTL1 (cytokine like 1)
- DCHS1 (dachsous cadherin-related 1)
- DDIT4 (DNA damage inducible transcript 4)
- DES (desmin)
- DNAJB1 (DnaJ heat shock protein family (Hsp40) member B1)
- DNAJB5 (DnaJ heat shock protein family (Hsp40) member B5)
- DPT (dermatopontin)
- DUSP16 (dual specificity phosphatase 16)
- ENPP1 (ectonucleotide pyrophosphatase/phosphodiesterase 1)
- ENPP6 (ectonucleotide pyrophosphatase/phosphodiesterase 6)
- EPPK1 (epiplakin 1)
- FAIM2 (Fas apoptotic inhibitory molecule 2)
- FBLN5 (fibulin 5)
- FLNC (filamin C)
- FOXG1 (forkhead box G1)
- FSTL3 (follistatin like 3)
- GALNT16 (polypeptide N-acetylgalactosaminyltransferase 16)
- GAREM1 (GRB2 associated regulator of MAPK1 subtype 1)
- GFRA2 (GDNF family receptor alpha 2)
- GPRC5A (G protein-coupled receptor class C group 5 member A)
- GPRC5B (G protein-coupled receptor class C group 5 member B)
- HPD (4-hydroxyphenylpyruvate dioxygenase)
- HSPA1A (heat shock protein family A (Hsp70) member 1A)
- HSPA1B (heat shock protein family A (Hsp70) member 1B)
- HSPB1 (heat shock protein family B (small) member 1)
- HSPB6 (heat shock protein family B (small) member 6)
- IGFBPL1 (insulin like growth factor binding protein like 1)
- IL31RA (interleukin 31 receptor A)
- ITGA7 (integrin subunit alpha 7)
- ITGA9 (integrin subunit alpha 9)
- ITLN1 (intelectin 1)
- ITLN2 (intelectin 2)
- ITM2C (integral membrane protein 2C)
- KCNIP3 (potassium voltage-gated channel interacting protein 3)
- KRT19 (keratin 19)
- LAMA2 (laminin subunit alpha 2)
- LDOC1 (LDOC1 regulator of NFKB signaling)
- LRRN1 (leucine rich repeat neuronal 1)
- LYVE1 (lymphatic vessel endothelial hyaluronan receptor 1)
- MAP1B (microtubule associated protein 1B)
- MFAP4 (microfibril associated protein 4)
- MSLN (mesothelin)
- MUC16 (mucin 16, cell surface associated)
- MYO18B (myosin XVIIIB)
- MYOC (myocilin)
- MYOCD (myocardin)
- MYOM1 (myomesin 1)
- MYOZ2 (myozenin 2)
- NEDD9 (neural precursor cell expressed, developmentally down-regulated 9)
- NLGN4X (neuroligin 4 X-linked)
- NLGN4Y (neuroligin 4 Y-linked)
- NPY1R (neuropeptide Y receptor Y1)
- NT5DC3 (5'-nucleotidase domain containing 3)
- NTN1 (netrin 1)
- OR51B6 (olfactory receptor family 51 subfamily B member 6)
- OR52E6 (olfactory receptor family 52 subfamily E member 6)
- OR52E8 (olfactory receptor family 52 subfamily E member 8)
- OR5V1 (olfactory receptor family 5 subfamily V member 1)
- P2RY14 (purinergic receptor P2Y14)
- PCDH11X (protocadherin 11 X-linked)
- PCDH11Y (protocadherin 11 Y-linked)
- PCDHB4 (protocadherin beta 4)
- PDGFRL (platelet derived growth factor receptor like)
- PDLIM1 (PDZ and LIM domain 1)
- PDPN (podoplanin)
- PGM5 (phosphoglucomutase 5)
- PIP5K1C (phosphatidylinositol-4-phosphate 5-kinase type 1 gamma)
- PKHD1L1 (PKHD1 like 1)
- PLXNA4 (plexin A4)
- POPDC1 (popeye domain cAMP effector 1)
- PPP1R1A (protein phosphatase 1 regulatory inhibitor subunit 1A)
- PYGB (glycogen phosphorylase B)
- RASL12 (RAS like family 12)
- RBP4 (retinol binding protein 4)
- RHOB (ras homolog family member B)
- RNASE1 (ribonuclease A family member 1, pancreatic)
- RNF115 (ring finger protein 115)
- RYR3 (ryanodine receptor 3)
- S1PR3 (sphingosine-1-phosphate receptor 3)
- SAMD4A (sterile alpha motif domain containing 4A)
- SCNN1B (sodium channel epithelial 1 subunit beta)
- SELENBP1 (selenium binding protein 1)
- SLC22A3 (solute carrier family 22 member 3)
- SLC47A1 (solute carrier family 47 member 1)
- SLC47A2 (solute carrier family 47 member 2)
- SLPI (secretory leukocyte peptidase inhibitor)
- SMOC1 (SPARC related modular calcium binding 1)
- SOHLH1 (spermatogenesis and oogenesis specific basic helix-loop-helix 1)
- SORBS1 (sorbin and SH3 domain containing 1)
- TGFB2 (transforming growth factor beta 2)
- TIMP4 (TIMP metallopeptidase inhibitor 4)
- TNFRSF12A (TNF receptor superfamily member 12A)
- TNXA (tenascin XA (pseudogene))
- TNXB (tenascin XB)
- TPSAB1 (tryptase alpha/beta 1)
- TPSB2 (tryptase beta 2)
- TSPAN7 (tetraspanin 7)
- TTLL11 (tubulin tyrosine ligase like 11)
- TXNIP (thioredoxin interacting protein)
- UPK1B (uroplakin 1B)
- VCP (valosin containing protein)
- VIT (vitrin)
- VPREB3 (V-set pre-B cell surrogate light chain 3)

Study: PMC7444390
